Growth Mental Deficiency Syndrome of Myhre
Homo sapiens, Rat Genome Database disease ontology annotations

Identifier: DOID:9000838
Synonyms: LAPS; LAPS Syndrome; Laryngotracheal Stenosis, Arthropathy, Prognathism, and Short Stature; Myhre syndrome; MYHRS
Parent terms: is a intellectual disability; is a cryptorchidism; is a Facies; is a Congenital Hand Deformities; is a Growth Disorders
Evidence codes: EXP inferred from experiment; IAGP association of genotype and phenotype

Genes annotated directly (2):
- LTBP3 (latent transforming growth factor beta binding protein 3): IAGP from ClinVar; IAGP from ClinVar PMID:25741868
- SMAD4 (SMAD family member 4): EXP from CTD PMID:22158539; IAGP from ClinVar; IAGP from OMIM; 5 more
